Organism: Homo sapiens
Source: Enrichr library Rummagene signatures
Set type: gene sets mined from supplementary tables of open-access papers
Resource: https://rummagene.com/

Labelled up (114):
FAM168A, RPS29, RRP1, HAL, WDR11, TNS3, OSBPL10, KRT78, SACK1G, SUN2, ZC3H18, S100A9, LDAF1, EFR3A, NSUN2, GSN, RPL18, TMEM43, TMCC3, ATAD3A, CYCS, USP16, ATXN10, SCFD1, PCDH1,
RAB3D, INTS2, MPZL1, CAV2, RUFY2, ATAD3B, TENM2, MAP4K3, ERCC2, PDHB, TBL3, VMA22, SLC25A3, TCEAL5, EPHA2, MYL6, CDCP1, TXNRD1, FOXK1, NEDD9, PEX3, CLCC1, GIT1, ARHGEF7, EGFR,
NEBL, POR, PTK2, HINT1, DGAT1, RAD50, ANXA8L1, EFHD1, SLC39A10, TCEAL3, CSNK1A1, GNAO1, ANXA8, SLC25A4, PDCL, RPS10, ACAD9, PTK2B, SLC35E1, KIF3A, GGA3, TMEM209, KRT1, ALYREF, MECP2,
ITGA3, BCAR1, EIF2B2, SACK1B, CAV1, MYPN, PARP9, PIGS, TTLL12, SLC7A5, RTF1, KRT77, CD44, CMBL, DCTPP1, WDR18, PRPS2, MPP1, ARL8B, KPNA2, BCAR3, ATAD3C, KRT80, ATP2B4, S100A11,
AFAP1L2, EXOC2, ACOX1, AKT2, ERBB2, COPE, SYNJ2, MTPAP, ARHGAP12, UAP1, SRC, GPRC5A, WDR37, NUP54

Set: PMC10148153-mmc1.xlsx-JIMT1 Trap Vs Wt UP 2 BioReps-Unnamed 22
Study: PMC10148153
